Compound: PD228304
Species: Homo sapiens
Database: Probes & Drugs

Targets (4):
- NPC1 (NPC intracellular cholesterol transporter 1): biochemical pActivity 5.5
- AMPC: biochemical pActivity 4.05
- SMN1 (survival of motor neuron 1, telomeric): biochemical pActivity 4.8
- RAB9A (RAB9A, member RAS oncogene family): biochemical pActivity 5.6
